Gene list: nontoxic
Species: Homo sapiens
Database: Harmonizome dataset GeneRIF Biological Term Annotations
Set type: biological term
Association: gene-biological term associations from literature-supported statements describing functions of genes
Measurement: association by literature curation

Genes (17):
- ABCB1 (ATP binding cassette subfamily B member 1)
- APP (amyloid beta precursor protein)
- CCL5 (C-C motif chemokine ligand 5)
- DIO1 (iodothyronine deiodinase 1)
- DIO2 (iodothyronine deiodinase 2)
- DUX4L1 (double homeobox 4 like 1 (pseudogene))
- GPR39 (G protein-coupled receptor 39)
- ID1 (inhibitor of DNA binding 1)
- ID3 (inhibitor of DNA binding 3)
- IL6 (interleukin 6)
- MTOR (mechanistic target of rapamycin kinase)
- MUC1 (mucin 1, cell surface associated)
- NQO1 (NAD(P)H quinone dehydrogenase 1)
- RDH12 (retinol dehydrogenase 12)
- SERPINI1 (serpin family I member 1)
- SNCA (synuclein alpha)
- TNFSF10 (TNF superfamily member 10)
